# 20581836-TableS2

Organism: Homo sapiens
Source: Harmonizome dataset GeneSigDB Published Gene Signatures
Set type: PubMedID
Association: gene-PubMedID associations by PubMedID of publication reporting gene signature
Measurement: association by data aggregation

Genes (62):
- ANLN (anillin, actin binding protein)
- ASPM (assembly factor for spindle microtubules)
- AURKA (aurora kinase A)
- AURKB (aurora kinase B)
- BIRC5 (baculoviral IAP repeat containing 5)
- BORA (BORA aurora kinase A activator)
- BUB1 (BUB1 mitotic checkpoint serine/threonine kinase)
- BUB1B (BUB1 mitotic checkpoint serine/threonine kinase B)
- CCNA2 (cyclin A2)
- CCNB1 (cyclin B1)
- CCNB2 (cyclin B2)
- CDC20 (cell division cycle 20)
- CDC6 (cell division cycle 6)
- CDC7 (cell division cycle 7)
- CDCA2 (cell division cycle associated 2)
- CDCA3 (cell division cycle associated 3)
- CDCA8 (cell division cycle associated 8)
- CENPA (centromere protein A)
- CENPE (centromere protein E)
- CENPL (centromere protein L)
- CEP55 (centrosomal protein 55)
- CHEK1 (checkpoint kinase 1)
- CKS2 (CDC28 protein kinase regulatory subunit 2)
- ECT2 (epithelial cell transforming 2)
- ESPL1 (extra spindle pole bodies like 1, separase)
- FBXO5 (F-box protein 5)
- FOXM1 (forkhead box M1)
- H2AX (H2A.X variant histone)
- HP1BP3 (heterochromatin protein 1 binding protein 3)
- KIF11 (kinesin family member 11)
- KIF14 (kinesin family member 14)
- KIF15 (kinesin family member 15)
- KIF18A (kinesin family member 18A)
- KIF20A (kinesin family member 20A)
- KIF23 (kinesin family member 23)
- KIF2C (kinesin family member 2C)
- KIF4A (kinesin family member 4A)
- KIFC1 (kinesin family member C1)
- MAD2L1 (mitotic arrest deficient 2 like 1)
- MCM2 (minichromosome maintenance complex component 2)
- MCM7 (minichromosome maintenance complex component 7)
- MELK (maternal embryonic leucine zipper kinase)
- NCAPH (non-SMC condensin I complex subunit H)
- NDE1 (nudE neurodevelopment protein 1)
- NEK2 (NIMA related kinase 2)
- NUF2 (NUF2 component of NDC80 kinetochore complex)
- OIP5 (Opa interacting protein 5)
- PBK (PDZ binding kinase)
- PLK4 (polo like kinase 4)
- PRC1 (protein regulator of cytokinesis 1)
- PTTG1 (PTTG1 regulator of sister chromatid separation, securin)
- RAD51AP1 (RAD51 associated protein 1)
- RNASEH2A (ribonuclease H2 subunit A)
- RRM2 (ribonucleotide reductase regulatory subunit M2)
- SGO2 (shugoshin 2)
- SMC2 (structural maintenance of chromosomes 2)
- SPAG5 (sperm associated antigen 5)
- TOP2A (DNA topoisomerase II alpha)
- TPX2 (TPX2 microtubule nucleation factor)
- TRIP13 (thyroid hormone receptor interactor 13)
- TTK (TTK protein kinase)
- ZWINT (ZW10 interacting kinetochore protein)

Study: PMID:20581836
Link: http://genesigdb.org/genesigdb/signaturedetail.jsp?signatureId=20581836-TableS2
